microRNA set: Pentose phosphate pathway
Species: Homo sapiens
Database: miEAA, miRPathDB KEGG mature

microRNAs (4):
- hsa-miR-206
- hsa-miR-3134
- hsa-miR-4497
- hsa-miR-892a
